Organism: Homo sapiens
Source: Enrichr library DepMap CRISPR GeneDependency CellLines 2023
Set type: genes whose CRISPR knockout reduces the fitness of a cancer cell line
Resource: https://depmap.org/

Genes (316):
ACACA, ACTR1B, ADAMTSL4, ADSS2, AP3M2, AP3S1, AQP7, ARF6, ARHGEF5, ATP5MG, ATP5PF, ATXN10, BARD1, BBLN, BIRC6, BMP8B, BNIPL, BRD7, BRMS1, BSND, C9orf78, CA5A, CACYBP, CBX1, CCS,
CDC25B, CDC42SE1, CDK5RAP3, CDK6, CDV3, CERS2, CFAP144, CHTF8, CHTOP, CIART, CIT, CITED4, CLK2, CNN2, CNOT7, CNOT9, COG2, COG4, COPS7A, CORO6, COXFA4, CPAMD8, CRTC2, CSDE1, CWC25,
CXXC1, CYB5B, CYSRT1, CZIB, DCTN1, DLGAP5, DMRTA2, DNAJA1, DNAJB11, DNAJB12, DPM2, DPM3, DPPA2, DRG1, DUXA, E2F1, EGFR, EIF5AL1, ELAVL1, ELF3, ENSA, ENTREP3, EPHA10, EPOP, FAF2,
FAM25A, FASN, FOSL1, FOXA1, FOXK1, FOXM1, FPGS, FRG2C, FURIN, FZR1, GABPB2, GART, GCN1, GGNBP2, GGTLC1, GJA3, GMNN, GOLGA6D, GOLGA8R, GON4L, GPAT2, GRK2, GTF2I, GTSE1, H2AC21,
HAPLN2, HAPSTR1, HAX1, HIKESHI, HJV, HNRNPA1L2, HNRNPR, HSP90AA1, HYDIN, ICE2, IDH3A, IER3IP1, IGF1R, IGF2BP2, IMMT, INPP5B, IRS2, IST1, ITGB5, JAZF1, JMJD6, JUNB, KGD4, KIF14, KIFBP,
KLF5, KMT2D, KNTC1, KRAS, KRT31, KRT33A, KRTAP10-9, KRTAP19-3, KRTAP4-3, KRTAP9-6, LCE3A, LCN15, LENG8, LGALS9B, LIN7C, LRRC37B, LTAP1, LYSET, LYSMD1, MAP1LC3B, MAPRE1, MBTD1, MBTPS2, MCMBP, MED7,
MEIOC, METTL15, MINDY2, MKRN1, MLX, MOG, MRPL24, MRPL50, MRPL9, MT1G, MT2A, MYBL2, MYCBP, MYO1H, MZT2A, NAMPT, NASP, NDE1, NFKBIE, NFYA, NPEPPS, NRDC, NSMCE1, NSMCE2, NSMCE4A,
NUDT8, NUTM2A, OR10C1, OR10T2, OR1E2, OR2T2, OR4C46, OR4K1, OR6C6, OTUD5, PCNX3, PCSK9, PDCD6IP, PDCL3, PDZK1, PDZK1IP1, PEX11B, PHF12, PHIP, PI4KB, PIGH, PIK3CA, PIK3R4, PNISR, POLR2M,
PPARGC1B, PPY, PRCC, PRRC2A, PRUNE1, PSMD10, PTK2, PXN, PYURF, RAB6A, RAB7A, RAC3, RBM10, RBM15, RBSN, RCOR1, RCOR2, RELA, REV3L, RFWD3, RFX5, RGP1, RHOA, RNF168, RPRD2,
RRAGC, S100A11, SAMD4B, SAP130, SCNM1, SCYL1, SET, SETDB1, SFR1, SFTA2, SHC1, SHLD2, SLC16A3, SLC25A5, SLC2A1, SLC31A1, SLC33A1, SLC39A10, SLC5A3, SLC7A5, SLFNL1, SLMAP, SLX9, SMARCA2, SMS,
SMUG1, SOWAHC, SPAG5, SPATA31A7, SPIC, SPRING1, SSBP3, STRIP1, STX4, STXBP3, SUGP2, SV2A, TBL1XR1, TCERG1, TEAD1, TEFM, THAP5, TIE1, TIMM8A, TIPE2, TKT, TLCD1, TLN1, TMEM69, TMSB10,
TMSB4X, TMX2, TNPO1, TOR2A, TOX4, TRIM43, TRIP13, TRIP6, TSC22D2, TSPYL5, TTC7A, TUBB4B, TUBG2, TWF1, UAP1, UBA5, UBA6, UBE2A, UBE2H, UBE2S, UBR5, UFC1, UNC50, UXS1, VPS16,
VPS4A, VTI1B, WAC, WDR26, WDR73, XRCC2, YAP1, YME1L1, ZBTB12, ZDHHC11, ZFP69, ZNF468, ZNF593, ZNF687, ZNF730, ZYG11B

Gene set: NCI-H2126
